ANKRD42 (Homo sapiens): relations recorded in MSigDB transcription factor motif sets

ANKRD42 has its expression controlled by CEBPA; MYOD1; NHLH1.